Organism: Danio rerio
Source: Alliance of Genome Resources disease annotations
Evidence codes: IEA electronic annotation

Associated genes (1):
- cradd (CARD and death domain containing adaptor protein): implicated via orthology, IEA based on CRADD (Hsa)

Disease: autosomal recessive intellectual developmental disorder 34
An autosomal recessive intellectual developmental disorder that has material basis in homozygous or compound heterozygous mutation in the CRADD gene on chromosome 12q22.
Identifier: DOID:0081200
Synonyms: autosomal recessive intellectual developmental disorder 34 with variant lissencephaly; autosomal recessive mental retardation 34 with variant lissencephaly; CRADD-RELATED CONDITION; INTELLECTUAL DISABILITY, AUTOSOMAL RECESSIVE 34; MRT34
Parent terms: is a lissencephaly; is a autosomal recessive intellectual developmental disorder
